# cytoplasmic translation

Organism: Drosophila melanogaster
Source: Gene Ontology annotations
Aspect: biological process
Evidence codes: IBA biological aspect of ancestor; IC inferred by curator; IEA electronic annotation; IMP mutant phenotype; ISS sequence or structural similarity; TAS traceable author statement

The chemical reactions and pathways resulting in the formation of a protein in the cytoplasm. This is a ribosome-mediated process in which the information in messenger RNA (mRNA) is used to specify the sequence of amino acids in the protein.

Genes annotated directly (97):
- eEF5 (eukaryotic translation elongation factor 5): involved in, IMP PMID:19546244; IMP PMID:33852845
- Rack1 (Receptor of activated protein kinase C 1): involved in, IC PMID:23636399
- RpL10 (Ribosomal protein L10): involved in, IC PMID:16889426; TAS PMID:17927810; IC PMID:23636399
- RpL10Aa (Ribosomal protein L10Aa): involved in, TAS PMID:17927810
- RpL10Ab (Ribosomal protein L10Ab): involved in, TAS PMID:17927810; IC PMID:23636399
- RpL11 (Ribosomal protein L11): involved in, IC PMID:16889426; TAS PMID:17927810; IC PMID:23636399
- RpL12 (Ribosomal protein L12): involved in, IC PMID:16889426; TAS PMID:17927810; IC PMID:23636399
- RpL13 (Ribosomal protein L13): involved in, IC PMID:16889426; TAS PMID:17927810; IC PMID:23636399
- RpL13A (Ribosomal protein L13A): involved in, IC PMID:16889426; TAS PMID:17927810; IC PMID:23636399
- RpL14 (Ribosomal protein L14): involved in, IC PMID:16889426; TAS PMID:17927810; IC PMID:23636399
- RpL15 (Ribosomal protein L15): involved in, TAS PMID:17927810; IC PMID:23636399; IBA
- RpL17 (Ribosomal protein L17): involved in, TAS PMID:17927810; IC PMID:23636399; IBA
- RpL18 (Ribosomal protein L18): involved in, IC PMID:16889426; TAS PMID:17927810; IC PMID:23636399; IBA
- RpL18A (Ribosomal protein L18A): involved in, TAS PMID:17927810; IC PMID:23636399; IBA
- RpL19 (Ribosomal protein L19): involved in, IC PMID:16889426; TAS PMID:17927810; IC PMID:23636399
- RpL21 (Ribosomal protein L21): involved in, IC PMID:16889426; TAS PMID:17927810; IC PMID:23636399
- RpL22 (Ribosomal protein L22): involved in, IC PMID:16889426; TAS PMID:17927810; IC PMID:23636399; IBA
- RpL22-like (Ribosomal protein L22-like): involved in, TAS PMID:17927810; IBA
- RpL23 (Ribosomal protein L23): involved in, TAS PMID:17927810; IC PMID:23636399
- RpL23A (Ribosomal protein L23A): involved in, IC PMID:16889426; TAS PMID:17927810; IC PMID:23636399
- RpL24 (Ribosomal protein L24): involved in, IC PMID:16889426; TAS PMID:17927810; IC PMID:23636399; IBA
- RpL24-like (Ribosomal protein L24-like): involved in, TAS PMID:17927810
- RpL26 (Ribosomal protein L26): involved in, IC PMID:16889426; TAS PMID:17927810; IC PMID:23636399; IBA
- RpL27 (Ribosomal protein L27): involved in, TAS PMID:17927810; IC PMID:23636399
- RpL27A (Ribosomal protein L27A): involved in, IC PMID:16889426; TAS PMID:17927810; IC PMID:23636399
- RpL28 (Ribosomal protein L28): involved in, TAS PMID:17927810; IC PMID:23636399
- RpL29 (Ribosomal protein L29): involved in, TAS PMID:17927810; IC PMID:23636399; IBA
- RpL3 (Ribosomal protein L3): involved in, TAS PMID:17927810; IC PMID:23636399
- RpL30 (Ribosomal protein L30): involved in, IC PMID:16889426; TAS PMID:17927810; IC PMID:23636399
- RpL31 (Ribosomal protein L31): involved in, IC PMID:16889426; TAS PMID:17927810; IC PMID:23636399; IBA
- RpL32 (Ribosomal protein L32): involved in, TAS PMID:17927810; IC PMID:23636399
- RpL34a (Ribosomal protein L34a): involved in, TAS PMID:17927810; IC PMID:23636399
- RpL34b (Ribosomal protein L34b): involved in, IC PMID:16889426; TAS PMID:17927810
- RpL35 (Ribosomal protein L35): involved in, IC PMID:16889426; TAS PMID:17927810
- RpL35A (Ribosomal protein L35A): involved in, IC PMID:16889426; TAS PMID:17927810; IBA
- RpL36 (Ribosomal protein L36): involved in, IC PMID:16889426; TAS PMID:17927810; IC PMID:23636399; IBA
- RpL36A (Ribosomal protein L36A): involved in, TAS PMID:17927810; IC PMID:23636399; IBA
- RpL37-1 (Ribosomal protein L37-1): involved in, TAS PMID:17927810; IC PMID:23636399; IEA
- RpL37-2 (Ribosomal protein L37-2): involved in, TAS PMID:17927810; IEA
- RpL37A (Ribosomal protein L37A): involved in, TAS PMID:17927810; IC PMID:23636399
- RpL38 (Ribosomal protein L38): involved in, IC PMID:16889426; TAS PMID:17927810; IC PMID:23636399; IBA
- RpL39 (Ribosomal protein L39): involved in, TAS PMID:17927810; IBA
- RpL4 (Ribosomal protein L4): involved in, IC PMID:16889426; TAS PMID:17927810; IC PMID:23636399
- RpL40 (Ribosomal protein L40): involved in, TAS PMID:17927810
- RpL41 (Ribosomal protein L41): involved in, TAS PMID:17927810; ISS
- RpL5 (Ribosomal protein L5): involved in, IC PMID:16889426; TAS PMID:17927810; IC PMID:23636399
- RpL6 (Ribosomal protein L6): involved in, IC PMID:16889426; TAS PMID:17927810; IC PMID:23636399; IBA
- RpL7 (Ribosomal protein L7): involved in, IC PMID:16889426; TAS PMID:17927810; IC PMID:23636399
- RpL7-like (Ribosomal protein L7-like): involved in, TAS PMID:17927810
- RpL7A (Ribosomal protein L7A): involved in, IC PMID:16889426; TAS PMID:17927810; IC PMID:23636399
- RpL8 (Ribosomal protein L8): involved in, IC PMID:16889426; TAS PMID:17927810; IC PMID:23636399; IBA
- RpL9 (Ribosomal protein L9): involved in, IC PMID:16889426; TAS PMID:17927810; IC PMID:23636399; IBA
- RpLP0 (Ribosomal protein LP0): involved in, IC PMID:16889426; TAS PMID:17927810; IC PMID:23636399; IBA
- RpLP0-like (Ribosomal protein LP0-like): involved in, TAS PMID:17927810
- RpLP1 (Ribosomal protein LP1): involved in, IC PMID:16889426; TAS PMID:17927810; IC PMID:23636399; IBA
- RpLP2 (Ribosomal protein LP2): involved in, IC PMID:16889426; TAS PMID:17927810; IC PMID:23636399
- RpS10a (Ribosomal protein S10a): involved in, TAS PMID:17927810; IC PMID:23636399; IEA
- RpS10b (Ribosomal protein S10b): involved in, IC PMID:16889426; TAS PMID:17927810; IEA
- RpS11 (Ribosomal protein S11): involved in, TAS PMID:17927810; IC PMID:23636399
- RpS12 (Ribosomal protein S12): involved in, TAS PMID:17927810; IC PMID:23636399
- RpS13 (Ribosomal protein S13): involved in, IC PMID:16889426; TAS PMID:17927810; IC PMID:23636399
- RpS14a (Ribosomal protein S14a): involved in, IC PMID:16889426; TAS PMID:17927810; IC PMID:23636399; IEA
- RpS14b (Ribosomal protein S14b): involved in, TAS PMID:17927810; IC PMID:23636399; IEA
- RpS15 (Ribosomal protein S15): involved in, TAS PMID:17927810; IC PMID:23636399
- RpS15Aa (Ribosomal protein S15Aa): involved in, IC PMID:16889426; TAS PMID:17927810; IC PMID:23636399; IEA
- RpS15Ab (Ribosomal protein S15Ab): involved in, TAS PMID:17927810; IEA
- RpS16 (Ribosomal protein S16): involved in, IC PMID:16889426; TAS PMID:17927810; IC PMID:23636399
- RpS17 (Ribosomal protein S17): involved in, IC PMID:16889426; TAS PMID:17927810; IC PMID:23636399
- RpS18 (Ribosomal protein S18): involved in, TAS PMID:17927810; IC PMID:23636399
- RpS19a (Ribosomal protein S19a): involved in, IC PMID:16889426; TAS PMID:17927810; IC PMID:23636399; IEA
- RpS19b (Ribosomal protein S19b): involved in, TAS PMID:17927810; IEA
- RpS2 (Ribosomal protein S2): involved in, IC PMID:16889426; TAS PMID:17927810; IC PMID:23636399
- RpS20 (Ribosomal protein S20): involved in, TAS PMID:17927810; IC PMID:23636399
- RpS21 (Ribosomal protein S21): involved in, IC PMID:16889426; TAS PMID:17927810; IC PMID:23636399; IBA
- RpS23 (Ribosomal protein S23): involved in, IC PMID:16889426; TAS PMID:17927810; IC PMID:23636399; ISS
- RpS24 (Ribosomal protein S24): involved in, IC PMID:16889426; TAS PMID:17927810; IC PMID:23636399; IBA
- RpS25 (Ribosomal protein S25): involved in, IC PMID:16889426; TAS PMID:17927810; IC PMID:23636399
- RpS26 (Ribosomal protein S26): involved in, TAS PMID:17927810; IC PMID:23636399; ISS
- RpS27 (Ribosomal protein S27): involved in, IC PMID:16889426; TAS PMID:17927810; IC PMID:23636399
- RpS27A (Ribosomal protein S27A): involved in, TAS PMID:17927810; IC PMID:23636399
- RpS28-like (Ribosomal protein S28-like): involved in, IC; TAS PMID:17927810
- RpS28a (Ribosomal protein S28a): involved in, IC; TAS PMID:17927810
- RpS28b (Ribosomal protein S28b): involved in, IC; TAS PMID:17927810; IC PMID:23636399
- RpS29 (Ribosomal protein S29): involved in, TAS PMID:17927810; IC PMID:23636399; ISS; IBA
- RpS3 (Ribosomal protein S3): involved in, IC PMID:16889426; TAS PMID:17927810; IC PMID:23636399
- RpS30 (Ribosomal protein S30): involved in, TAS PMID:17927810
- RpS3A (Ribosomal protein S3A): involved in, TAS PMID:17927810; IC PMID:23636399
- RpS4 (Ribosomal protein S4): involved in, IC PMID:16889426; TAS PMID:17927810; IC PMID:23636399
- RpS5a (Ribosomal protein S5a): involved in, IC PMID:16889426; TAS PMID:17927810; IC PMID:23636399
- RpS5b (Ribosomal protein S5b): involved in, TAS PMID:17927810
- RpS6 (Ribosomal protein S6): involved in, IC PMID:16889426; TAS PMID:17927810; IC PMID:23636399
- RpS7 (Ribosomal protein S7): involved in, TAS PMID:17927810; IC PMID:23636399
- RpS8 (Ribosomal protein S8): involved in, IC PMID:16889426; TAS PMID:17927810; IC PMID:23636399; IBA
- RpS9 (Ribosomal protein S9): involved in, IC PMID:16889426; TAS PMID:17927810; IC PMID:23636399
- sta (stubarista): involved in, IC PMID:16889426; TAS PMID:17927810; IC PMID:23636399; IBA
- Trm7-32 (tRNA methyltransferase 7-32): involved in, ISS; IEA
- Trm7-34 (tRNA methyltransferase 7-34): involved in, ISS; IEA

Genes annotated directly: involved in, IBA (4):
128up CG6195 CG8635 SerRS

Further genes annotated to more specific terms (44):
- HBS1 (HBS1)
- DENR (Density regulated protein)
- eIF3a (eukaryotic translation initiation factor 3 subunit a)
- eIF3g2 (eukaryotic translation initiation factor 3 subunit g2)
- eIF4A (eukaryotic translation initiation factor 4A)
- CG11414 (uncharacterized protein)
- eIF3h (eukaryotic translation initiation factor 3 subunit h)
- eIF3e (eukaryotic translation initiation factor 3 subunit e)
- Ltn1 (Listerin E3 ubiquitin protein ligase 1)
- Clbn (Caliban)
- eIF2beta (eukaryotic translation initiation factor 2 subunit beta)
- CG11710 (uncharacterized protein)
- eIF2Bdelta (eukaryotic translation initiation factor 2B subunit delta)
- CG4884 (uncharacterized protein)
- CG13344 (uncharacterized protein)
- nocte (no circadian temperature entrainment)
- eIF5B (eukaryotic translation initiation factor 5B)
- Saysd1 (SAYSVFN motif domain containing 1)
- eIF2Bgamma (eukaryotic translation initiation factor 2B subunit gamma)
- eIF3d2 (eukaryotic translation initiation factor 3 subunit d2)
- pelo (pelota)
- eIF3l (eukaryotic translation initiation factor 3 subunit l)
- eIF4E1 (eukaryotic translation initiation factor 4E1)
- eIF3i (eukaryotic translation initiation factor 3 subunit i)
- eIF3k (eukaryotic translation initiation factor 3 subunit k)
- CNBP (CCHC-type zinc finger nucleic acid binding protein)
- eIF2D (eukaryotic translation initiation factor 2D)
- mIF2 (mitochondrial translation initiation factor 2)
- eIF3g1 (eukaryotic translation initiation factor 3 subunit g1)
- eIF5 (eukaryotic translation initiation factor 5)
- eIF3m (eukaryotic translation initiation factor 3 subunit m)
- MCTS1 (Malignant T cell amplified sequence 1)
- eIF2gamma (eukaryotic translation initiation factor 2 subunit gamma)
- eIF1 (eukaryotic translation initiation factor 1)
- CG30100 (uncharacterized protein)
- eIF3j (eukaryotic translation initiation factor 3 subunit j)
- eIF3d1 (eukaryotic translation initiation factor 3 subunit d1)
- eIF3c (eukaryotic translation initiation factor 3 subunit c)
- eIF3f2 (eukaryotic translation initiation factor 3 subunit f2)
- CG6094 (uncharacterized protein)
- eIF3b (eukaryotic translation initiation factor 3 subunit b)
- eRF1 (eukaryotic translation release factor 1)
- eIF3f1 (eukaryotic translation initiation factor 3 subunit f1)
- CG3909 (uncharacterized protein)

Identifier: GO:0002181
Parent terms: is a translation
Child terms with annotated genes: cytoplasmic translational elongation (14); cytoplasmic translational initiation (32); cytoplasmic translational termination (1)
